NFATC1 (nuclear factor of activated T cells 1)
Homo sapiens, ChEA3 tissue library, hematopoietic

Content: genes co-expressed with the factor in samples of this tissue

Co-expressed genes (300):
MADD, CHRM1, MAJIN, RP11-472F19.1, RP11-351O2.2, RP11-432M8.7, HSD17B7P2, UGT2A2, LIPT1P1, PCDH8P1, TPPP2, RP3-474G15.1, TMEM215, ANKRD66, LHFPL1, MSL1, TMED7-TICAM2, CTC-250P20.1, DYNLL1P2, ZMIZ2, XXBAC-BPG170G13.31, DEPDC7, RP11-71C5.2, IL4R, PDE6H,
RAPGEF1, SRMS, CSK, DYNLL1P3, ABHD17A, HIRAP1, SRRM1P2, SNRNP70, RP11-557C9.1, RPL7AP2, CARD11, RAB5B, UQCRHP2, USP19, BLK, TRAF4, CYTH1, ANAPC2, SDCBPP2, SLC9C2, LIMD2, OR9G3P, OR4E2, RTL9, RP11-164N20.2,
TMEM259, MAPK8IP3, LOC100421166, RBBP5, IZUMO4, RBM48, STAT6, YWHAZP2, SEPTIN9, GTF2IP14, FCMR, TRIM49, RP11-8P13.1, AC098824.6, LENG8, DUSP8P5, PPP1R9B, SERPINB4, DCAF15, INPP5D, GTF2IP5, RP1-172N19.1, LFNG, TLR9, AKR1C8,
CSNK1G2, CIC, AC011242.5, C11orf40, RIN3, ARHGEF1, ABHD14A, RALGDS, FAM53B, TRAJ58, SRRM2, FBRS, ZNF316, TPRN, SIPA1L3, PPP6R1, PRR12, TRAJ57, HSFX1, VOPP1, BMF, ZNF519P1, TNFRSF8, PFDN2, RP11-435F17.3,
HMGB1P45, ARHGAP45, RP11-569G9.7, EEF2, SPOCK2, SBF1, RBM48P1, RP4-816N1.8, HNRNPA1P67, TPMTP2, PRAG1, RPL34P17, MS4A1, DAZAP1, TBC1D9B, RAB11B, RASAL3, SDCBP, OPTC, NOP53, RP11-746M1.2, TRDV3, KIFC2, UBTF, RP11-330H6.5,
OR5F1, AMDHD2, LPCAT1, CORO1B, NEURL4, SPTBN5, SRC, RGS2, PLEKHM2, ODF1, TMC6, TMEM102, RP5-1119A7.11, ATP13A1, HNRNPA0, ARHGEF2, PPAN-P2RY11, RP11-30B1.1, HDAC5, RARA, ESYT1, RP11-120K18.3, NUMA1, GMIP, ERF,
CTD-2575K13.6, CTDNEP1, CLPTM1, SIT1, SREBF2, EEF1A1P20, NCOR2, TMEM216, ADPGK, CD79A, HSF1, TLE5, PRRC2A, HSF2BP, REXO1, RP13-644M16.2, VAV2, SH2B2, GPAT4, RP11-542E6.3, SF3A2, RASA3, XKRX, BCL3, UNC93B1,
CBFA2T3, RPS19P6, MSN, PTBP1, MGAT4B, HNRNPL, MTA2, KLF16, DIDO1, TNIP1, BRD2, PITPNM1, TEPSIN, PBX2, RFNG, GRK2, PARP10, TRAJ59, ZNF710, PNPLA6, NELFB, HNRNPUL1, PCNX3, ZNF598, SCAF1,
IL10RA, DNM2, TGFB1, ZNF865, PFKL, LRCH4, INPPL1, ZNF768, FSCN2, FCRLA, CLCN7, PPP6R2, AP1B1, NOP9, FREY1, CICP14, KDM5C, RP11-445N18.3, MCCD1P2, ARHGDIA, CPSF1, ZDHHC8, RP11-735A19.2, XXYAC-YRM2136_A.2, ATXN2L,
AC006539.2, TYK2, PDCD1, RPL21P1, RP11-78H18.2, MYH9, SKI, CNOT3, CCDC6, WDTC1, PKN1, IQSEC3P1, ACTG1, APH1A, CTD-2102P23.1, NOTCH1, PRG2, SF1, BANK1, SDCBPP3, CELSR1, DDX17, CLASRP, HNRNPA1P19, LIN7A,
MTA1, COX7A2P2, MARK2, PPP1R12C, RAB35, CEMP1, DOCK2, ARHGAP30, GNAI2, TRAJ56, RP11-24M17.3, KRTAP19-10P, LASP1, HMGB3P2, RP11-355K23B.1, RP11-179G8.1, AKT1, HSD17B1P1, RPL28, BICRAL, PACS1, INO80E, WIPF1, SPN, CCDC106,
CHD3, ISY1-RAB43, YWHAZP4, IGFL1P1, SLC6A6, NDOR1, HMGA1P8, SSBP4, OGDH, CICP16, C6orf47, CSNK1D, PWWP2B, UBALD1, PIEZO1, ATXN7L3, GS1-466O4.2, UPF1, TELO2, LEMD2, KMT2D, RP1-305G21.1, FZR1, HLA-B, PRR36
